GO term: supramolecular fiber organization
Species: Rattus norvegicus
Database: Gene Ontology annotations
Description: A process that is carried out at the cellular level which results in the assembly, arrangement of constituent parts, or disassembly of a supramolecular fiber, a polymer consisting of an indefinite number of protein or protein complex subunits that have polymerised to form a fiber-shaped structure.
Identifier: GO:0097435
Parent terms: is a cellular component organization
Child terms with annotated genes: actin filament organization (273); microtubule depolymerization (21); myofibril assembly (67); myosin filament organization (5); cytoplasmic microtubule organization (67); intermediate filament organization (65); microtubule polymerization (46); elastic fiber assembly (13); microfibril assembly (1); fibronectin fibril organization (2); amyloid fibril formation (24)
Aspect: biological process
Further genes annotated only to more specific terms: 520
Evidence codes: IBA biological aspect of ancestor; IEA electronic annotation; IMP mutant phenotype; ISO sequence orthology

Genes annotated directly (7):
- Ilk (integrin-linked kinase): involved in, IMP PMID:17234816; IMP PMID:18535176
- Ltbp2 (latent transforming growth factor beta binding protein 2): acts upstream of or within, ISO | involved in, IBA
- Mfap4 (microfibril associated protein 4): involved in, IEA; ISO
- Mfap5 (microfibril associated protein 5): acts upstream of or within, ISO
- Rad51c (RAD51 paralog C): involved in, IEA; ISO
- Thsd4 (thrombospondin type 1 domain containing 4): involved in, IEA
- Xrcc2 (X-ray repair cross complementing 2): involved in, IEA; ISO

Genes annotated directly: involved in, ISO (12):
B4galt7, Basp1, Bax, Bid, Col3a1, Col5a1, Cst3, Fkbp1a, Hsp90ab1, Mapt, Rad51b, Rad51d
